GANGALEOIDIN
Homo sapiens, Probes & Drugs

Targets (11):
- ALDH1A1 (aldehyde dehydrogenase 1 family member A1): biochemical pActivity 4.85
- CYP3A4 (cytochrome P450 family 3 subfamily A member 4): biochemical pActivity 5.8
- HPGD (15-hydroxyprostaglandin dehydrogenase): biochemical pActivity 4.65
- HSD17B10 (hydroxysteroid 17-beta dehydrogenase 10): biochemical pActivity 4.4
- KMT2A (lysine methyltransferase 2A): biochemical pActivity 5.05
- MAPK1 (mitogen-activated protein kinase 1): biochemical pActivity 4.4
- MAPT (microtubule associated protein tau): biochemical pActivity 4.45
- MEN1 (menin 1): biochemical pActivity 5.05
- RORC (RAR related orphan receptor C): biochemical pActivity 4.58
- SLCO1B1 (solute carrier organic anion transporter family member 1B1): cellular pActivity 7.1
- SLCO1B3 (solute carrier organic anion transporter family member 1B3): cellular pActivity 5.64
